Organism: Homo sapiens
Source: Probes & Drugs

Targets (6):
- IMPA1 (inositol monophosphatase 1): biochemical pActivity 5.3
- KMT2A (lysine methyltransferase 2A): biochemical pActivity 4.65
- LMNA (lamin A/C): biochemical pActivity 4.45
- MAPT (microtubule associated protein tau): biochemical pActivity 4.9
- MEN1 (menin 1): biochemical pActivity 4.65
- TSHR (thyroid stimulating hormone receptor): biochemical pActivity 4.4

Compound: PD229465
